GO term: regulation of cell differentiation
Species: Arabidopsis thaliana
Database: Gene Ontology annotations
Description: Any process that modulates the frequency, rate or extent of cell differentiation, the process in which relatively unspecialized cells acquire specialized structural and functional features.
Identifier: GO:0045595
Parent terms: is a regulation of developmental process; is a regulation of cellular process
Regulates: regulates cell differentiation
Child terms with annotated genes: regulation of epithelial cell differentiation (2); negative regulation of cell differentiation (15); positive regulation of cell differentiation (16); regulation of embryo sac central cell differentiation (1); regulation of embryo sac egg cell differentiation (2); regulation of synergid differentiation (1); regulation of cell development (11); regulation of trichome patterning (7); regulation of plant epidermal cell differentiation (3); regulation of sclerenchyma cell differentiation (1); regulation of trichome morphogenesis (5)
Aspect: biological process
Evidence codes: IBA biological aspect of ancestor; IDA direct assay; IMP mutant phenotype

Genes annotated directly (25):
- BAM3 (Leucine-rich receptor-like protein kinase family protein): involved in, IMP PMID:23569225; IMP PMID:28607033
- CLE10 (CLAVATA3/ESR-RELATED 10): involved in, IDA PMID:28607033; IBA
- CLE11 (CLAVATA3/ESR-RELATED 11): involved in, IDA PMID:28607033; IBA
- CLE12 (CLAVATA3/ESR-RELATED 12): involved in, IBA
- CLE13 (CLAVATA3/ESR-RELATED 13): involved in, IDA PMID:28607033; IBA
- CLE14 (CLAVATA3/ESR-RELATED 14): involved in, IDA PMID:28607033; IBA
- CLE16 (CLAVATA3/ESR-RELATED 16): involved in, IDA PMID:28607033; IBA
- CLE17 (CLAVATA3/ESR-RELATED 17): involved in, IDA PMID:28607033; IBA
- CLE18 (CLAVATA3/ESR-RELATED 18): involved in, IDA PMID:28607033
- CLE20 (CLAVATA3/ESR-RELATED 20): involved in, IDA PMID:28607033; IBA
- CLE21 (CLAVATA3/ESR-RELATED 21): involved in, IDA PMID:28607033; IBA
- CLE22 (CLAVATA3/ESR-RELATED 22): involved in, IBA
- CLE25 (CLAVATA3/ESR-RELATED 25): involved in, IDA PMID:28607033; IBA
- CLE26 (CLAVATA3/ESR-RELATED 26): involved in, IDA PMID:28607033; IBA
- CLE40 (CLAVATA3/ESR-RELATED 40): involved in, IDA PMID:28607033
- CLE41 (CLAVATA3/ESR-RELATED 41): involved in, IDA PMID:28607033
- CLE44 (CLAVATA3/ESR-RELATED 44): involved in, IDA PMID:28607033
- CLE45 (CLAVATA3/ESR-RELATED 45): involved in, IMP PMID:23569225; IDA PMID:28607033; IBA
- CLE8 (CLAVATA3/ESR-RELATED 8): involved in, IDA PMID:28607033
- CLE9 (CLAVATA3/ESR-RELATED 9): involved in, IDA PMID:28607033; IBA
- CLV2 (Leucine-rich repeat (LRR) family protein): involved in, IMP PMID:28607033
- CRN (Protein kinase superfamily protein): involved in, IMP PMID:28607033
- MAKR5 (membrane-associated kinase regulator): involved in, IMP PMID:27354416
- RAP2.4 (uncharacterized protein): acts upstream of or within, IMP PMID:21396822
- TT16 (K-box region and MADS-box transcription factor family protein): acts upstream of or within, IMP PMID:28348169

Further genes annotated to more specific terms (45):
HDG4, HDG12, TRY, AT3G49720, AT3G56390, ATO, MYB98, HEN4, MYB0, HB-8, MYB36, HB-7, PDF2, SPI, CGR3, NTL8, NRAMP2, NSN1, VIP1, HUA2, PCAP1, GAI, CPC, GL2, ETC1,
AT2G41800, AG, SUB, AT1G79620, AT1G62310, AN, AT1G66810, SMB, AT3G23090, HDG2, WRKY13, TCL2, ETC2, RGA1, FMA, SAL1, LUG, HDG1, MEE5, TCL1
